PMC3145766-pone.0022856.s007.xlsx-Down-reg-overrep-bp-BINGO-Unnamed 226
Homo sapiens, Enrichr library Rummagene signatures

Study: PMC3145766
Set type: gene sets mined from supplementary tables of open-access papers
Resource: https://rummagene.com/

Labelled down (10):
CBLC, SNX5, GSTK1, TRIP10, MAL2, ANO6, DOCK6, TPR, SLC7A10, DFFA
